Organism: Homo sapiens
Source: miEAA, NPInter precursor

microRNAs (2):
- hsa-mir-181c
- hsa-mir-181d

microRNA set: NDUFB5
